Organism: Caenorhabditis elegans
Source: Alliance of Genome Resources curated wild-type expression

Genes expressed here (2):
- fozi-1 (Formin-homology and zinc finger domains protein 1): (Nematoda Life Stage, immunohistochemistry) PMID:17138663
- hlh-8 (Twist-related protein): (Nematoda Life Stage, immunohistochemistry) PMID:9716413; (Nematoda Life Stage, in situ reporter) PMID:9716413

Structure: M.drap
Post-embryonic cell of pedigree M.drap.
Identifier: WBbt:0007172
Parent terms: is a post-embryonic cell; is a body wall muscle cell from M lineage; is a DLR muscle
